positive regulation of inner ear receptor cell differentiation
Canis lupus familiaris, Gene Ontology annotations

Any process that activates or increases the frequency, rate or extent of inner ear receptor cell differentiation.

Identifier: GO:2000982
Synonyms: positive regulation of inner ear hair cell differentiation
Parent terms: is a positive regulation of mechanoreceptor differentiation; is a regulation of inner ear receptor cell differentiation
Regulates: positively regulates inner ear receptor cell differentiation
Aspect: biological process
Evidence codes: IEA electronic annotation

Genes annotated directly (1):
- ATOH1 (atonal bHLH transcription factor 1): involved in, IEA
